Compound: RAPASTINEL
Species: Homo sapiens
Database: DGIdb

Targets (7):
- GRIN3A (glutamate ionotropic receptor NMDA type subunit 3A): agonist; ChEMBL
- GRIN2B (glutamate ionotropic receptor NMDA type subunit 2B): agonist; ChEMBL
- GRIN3B (glutamate ionotropic receptor NMDA type subunit 3B): agonist; ChEMBL
- GRIN2C (glutamate ionotropic receptor NMDA type subunit 2C): agonist; ChEMBL
- GRIN2A (glutamate ionotropic receptor NMDA type subunit 2A): agonist; ChEMBL
- GRIN1 (glutamate ionotropic receptor NMDA type subunit 1): agonist; ChEMBL, TdgClinicalTrial
- GRIN2D (glutamate ionotropic receptor NMDA type subunit 2D): agonist; ChEMBL
